Organism: Drosophila melanogaster
Source: Alliance of Genome Resources disease annotations
Evidence codes: IEA electronic annotation

Associated genes (1):
- Blos3 (Biogenesis of lysosome-related organelles complex 1, subunit 3): implicated via orthology, IEA based on BLOC1S3 (Hsa), Bloc1s3 (Mmu)

Disease: Hermansky-Pudlak syndrome 8
A Hermansky-Pudlak syndrome that has material basis in homozygous mutation in the BLOC1S3 gene on chromosome 19q13.
Identifier: DOID:0060546
Synonyms: BLOC1S3-related condition; HPS8
Parent terms: is a Hermansky-Pudlak syndrome
